protein K63-linked deubiquitination (GO:0070536)
Danio rerio, FishEnrichr library GO Biological Process 2018

Set type: genes annotated to a Gene Ontology biological process

Genes (19):
babam1, brcc3, cyld, cyld2, cyldl, otud5a, otud7b, si:dkey-37f18, stambpa, stambpb, stambpl1, uimc1, usp13, usp16, usp20, usp33, usp8, yod1, zranb1b
